GAD Gene-Disease Associations
Organism: Homo sapiens
Source: Harmonizome
Gene-disease associations curated from genetic association studies

MASP2, MBL2 (community-acquired infections; pneumonia, bacterial; pneumonia, pneumococcal; disease cluster belonging to disease group infection (Genetic Association Database))
UCP2 (peritoneal dialysis; disease cluster belonging to disease group other (Genetic Association Database))
GSTM1, GSTT1, HMOX1 (chronic toxic encephalopathy; disease cluster belonging to disease group neurological (Genetic Association Database))
CYP2C19, CYP3A4 (omeprazole metabolism; sulfone metabolism; disease cluster belonging to disease group pharmacogenomic (Genetic Association Database))
IL1A (early marginal bone loss around endosseous dental implants.; disease cluster belonging to disease group other (Genetic Association Database))
PPARGC1A (diabetes mellitus, type 2; hypertriglyceridemia; insulin resistance; disease cluster belonging to disease group metabolic (Genetic Association Database))
MTHFR, SERPINE1 (postoperative complications; pulmonary embolism; venous thrombosis; disease cluster belonging to disease group unknown (Genetic Association Database))
IL1B, IL6, TNF (glossitis, benign migratory)
APOE, PSEN1 (alzheimer disease; alzheimer's disease; dementia; dementia, vascular; lewy body disease; neurodegenerative diseases; disease cluster belonging to disease group neurological (Genetic Association Database))
IL6 (aortic aneurysm, abdominal; disease progression; disease cluster belonging to disease group cardiovascular (Genetic Association Database))
FCGR2A, FCGR3A, FCGR3B, IL18 (still's disease, adult-onset)
PON1 (cholesterol, hdl; c-reactive protein; carotid intima-media thickness; disease cluster belonging to disease group metabolic (Genetic Association Database))
TGFB1 (autoimmune thyroiditis; graves disease; graves' disease; hashimoto disease; thyroiditis, autoimmune; disease cluster belonging to disease group immune (Genetic Association Database))
BCO2 (interleukin-18 levels; An IL-18 measurement is the quantification of IL-18, typically in blood. (Experimental Factor Ontology, EFO_0004581))
TNFRSF11B, VDR (kidney failure, chronic; periodontitis; disease cluster belonging to disease group renal (Genetic Association Database))
SH2D1A (x-linked lymphoproliferative disease; X-linked lymphoproliferative disease is a hereditary immunodeficiency characterized, in the majority of cases, by an inadequate immune response to infection with the Epstein-Barr virus (EBV). (Orphanet Rare Disease Ontology, Orphanet_2442))
G6PD (alpha thalassemia; alpha-thalassemia; anemia, sickle cell; glucosephosphate dehydrogenase deficiency; hemolysis; sickle cell anemia; disease cluster belonging to disease group unknown (Genetic Association Database))
KIF6, MYH15, PALLD, SNX19, VAMP8 (apoplexy; atherosclerosis; coronary disease; coronary heart disease; stroke; disease cluster belonging to disease group cardiovascular (Genetic Association Database))
HLA-DRB1 (arthritis, rheumatoid; pregnancy complications; rheumatoid arthritis; disease cluster belonging to disease group immune (Genetic Association Database))
APOB (serum triglyceride levels; disease cluster belonging to disease group metabolic (Genetic Association Database))
COL12A1, COL14A1 (rupture; tendon injuries; disease cluster belonging to disease group unknown (Genetic Association Database))
NPY (lipids; blood pressure; atherosclerosis, carotid; disease cluster belonging to disease group other (Genetic Association Database))
HLA-DQB1, HLA-DRB1, IL12B (diabetes, type 1; graves' disease; hashimoto's thryroiditis; disease cluster belonging to disease group immune (Genetic Association Database))
ATXN2, RASIP1 (retinal vein; Central retinal vein and its tributaries. It runs a short course within the optic nerve and then leaves and empties into the superior ophthalmic vein or cavernous sinus. (Experimental Factor Ontology, EFO_0004271))
MMP2 (adenocarcinoma; carcinoma, squamous cell; esophageal neoplasms; helicobacter infections; disease cluster belonging to disease group cancer (Genetic Association Database))
IRS1, IRS2, PPARA, PPARG (insulin; blood pressure, arterial; disease cluster belonging to disease group metabolic (Genetic Association Database))
JAK2 (chromosome aberrations; leukemia, myeloid, acute; primary myelofibrosis; thrombocythemia, essential; trisomy; disease cluster belonging to disease group cancer (Genetic Association Database))
EXT2 (hereditary multiple exostoses; An exostosis that has_material_basis_in a mutation on the genes EXT1, EXT2 and EXT3 which results_in multiple bony spurs throughout a child's growth. (Human Disease Ontology, DOID_206))
HFE (iron overload; liver diseases; disease cluster belonging to disease group metabolic (Genetic Association Database))
APOC3 (hyperglycemia; insulin resistance; myocardial infarction; obesity; disease cluster belonging to disease group metabolic (Genetic Association Database))
